# positive regulation of cardiac vascular smooth muscle cell differentiation

Organism: Canis lupus familiaris
Source: Gene Ontology annotations
Aspect: biological process
Evidence codes: IEA electronic annotation

Any process that activates or increases the frequency, rate or extent of cardiac vascular smooth muscle cell differentiation.

Genes annotated directly (1):
- GPER1 (G protein-coupled estrogen receptor 1): involved in, IEA

Identifier: GO:2000724
Synonyms: positive regulation of heart vascular smooth muscle cell differentiation
Parent terms: is a positive regulation of vascular associated smooth muscle cell differentiation; is a positive regulation of cardiocyte differentiation; is a regulation of cardiac vascular smooth muscle cell differentiation
Regulates: positively regulates cardiac vascular smooth muscle cell differentiation
